Organism: Candida dubliniensis CD36
Source: Gene Ontology annotations
Aspect: molecular function
Evidence codes: IEA electronic annotation

Genes annotated directly (2):
- CD36_64604 (aspartate/glutamate transporter): enables, IEA
- AVT4 (Avt4p): enables, IEA

GO term: L-arginine transmembrane transporter activity
Enables the transfer of L-arginine from one side of a membrane to the other.
Identifier: GO:0061459
Synonyms: arginine transmembrane transporter activity; L-arginine transporter activity
Parent terms: is a basic amino acid transmembrane transporter activity; is a L-amino acid transmembrane transporter activity
